ATF5 (activating transcription factor 5)
Homo sapiens, ChEA3 tissue library, hematopoietic

Content: genes co-expressed with the factor in samples of this tissue

Co-expressed genes (300):
RP11-805F19.4, RP13-77O11.8, SSX15P, HMGA1P1, LONP1, TMUB1, CTC-360G5.8, HDGFL1, GDF15, YDJC, MAGEA9B, ITPKA, TRIB3, REEP6, OPLAH, FOXL2, SOHLH1, NOTUM, CHAC1, COLGALT2, PKP3, HAPLN2, SEPTIN5, ECI1, SESN2,
SLC25A1, RP11-622O11.5, SLC4A2, GAGE2E, VARS1, PYCR1, KISS1R, FLNC, GAGE2A, AARS1, LTBP4, GJD3, FDXR, CTAG2, VCX3B, CBS, CCNO, AC234582.2, HMGA1, FGF21, SLC1A5, RP11-259P6.3, UBE2S, RP11-402P6.12, GRIN2D,
ASNS, CIMAP1D, CDC42EP1, DDIT4, CCDC116, CBARP, VCX3A, DUSP13B, PIM1, TMEM54, CELSR2, SYNGR3, RNF187, RAC3, SDF2L1, HOXB9, CDT1, MAGEA2B, DVL1, CTU1, CPZ, KCNH2, CYP2F2P, BBC3, ARHGAP39,
UBE2SP2, AMH, UBE2M, SERPINC1, CD164L2, ICAM5, LINGO1, GAGE12F, GAGE12G, RP11-357K9.2, CCDC71L, CICP23, SLC7A5, CDC34, RPS2, GBX2, NFKBIL1, GOLGA2P7, RP11-152F13.10, CCDC106, ZNF777, LSR, CTXN1, IQSEC2, HYOU1,
GTPBP2, VPS37D, GAL, NOC2L, COMTD1, ARVCF, HIRA, SIX5, ENDOG, CPLANE2, SARS1, DLX1, ESRRA, MED15, UBE2SP1, DGCR2, VCX2, FOXP4, HIC2, TNNT1, PRAME, ABCA3, POLRMTP1, RHOXF2, YIF1B,
RP6-186E3.1, TRAP1, KLK13, KRT19P1, SLC3A2, SPRR2D, SNCG, SHMT2, MIMS3P, BCL2L12, PKMYT1, MAGEA12, TP73, JAG2, UBAC1, LMTK3, TNFRSF8, CT47A11, STK40, AP2A1, WBP1LP2, DYNC2I2, HCN2, ELK1, BCAN,
ROR2, PSMD3, CDC45, STK11, CARM1, MDK, BAG6, ZNF598, SERPINH1P1, KLC2, GDF2, ATAD3A, PDAP1, CHLSN, WARS1, ASPNAT, RBM42, ABHD17AP1, POLRMT, ARHGEF25, DNASE1L2, ST3GAL2, TMEM198, HK1, MAFA,
FOXA3, SPDYC, PIEZO1P1, MAGEA2, AGRN, PLXNA1, AP1S1, CHCHD10, SCYL1, SLC25A10, RP11-815J4.7, CYC1, GDF1, RP11-665C16.9, RFPL4B, HMX3, ISL2, GLIS2, BOP1, OPN1MW2, MTSS2, HES4, SNAPC2, PRELID1, RP11-104C4.4,
ADAMTS14, RPP25, ZNF653, TBPL2, SPTBN2, HEPH, MYO1D, ALG1L13P, RP11-259G18.3, CSPG5, FGFR3, RAB3IL1, IRAK1, RPL8, WDR18, NELFB, CIZ1, TMEM63B, ALDH1A2, GNB2, SLC6A9, KLHL17, TRAF4, RAP1GAP, ADAT3,
INHBE, H2AX, STPG3, ERICH2, B4GALNT4, SPATC1L, TTLL12, RPS16P9, KLHDC8B, SLC2A4RG, SDF4, TOR4A, PACSIN3, TUBA3C, LYL1, SCRIB, ATXN2L, CSAG3, AMDHD2, PCYT2, C1QL4, SNTA1, LRRC4B, PFDN6, TRMT2A,
KRT8P36, NOC2LP1, NR2F6, MYCL, FOXD3, RP11-343C2.11, SRMS, TGM2, SH3GL1, ETV4, USP20, IGSF3, MAGEA6, PYCR2, PPFIA3, RP11-731C17.1, PRRC2A, GGTLC4P, HES6, ADAMTSL4, MZT2A, PPDPF, R3HDM4, GAGE12H, TOMM40,
CTU2, THPO, C19orf81, TRAF7, SLC39A3, KLK1, PCSK9, TMEM247, ALX3, SCAF1, TNNI3, NXPH4, AC004556.1, AC234582.1, EEF2, MYADML2, CPTP, RABL6, TEKTL1, CTD-2576F9.1, CAMSAP3, PHGDH, TMEM240, ASIC3, NCOR1P2
